# small-subunit processome assembly

Organism: Xenopus tropicalis
Source: Gene Ontology annotations
Aspect: biological process
Evidence codes: IBA biological aspect of ancestor

The aggregation, arrangement and bonding together of proteins and RNA molecules to form a small-subunit processome.

Genes annotated directly (1):
- abt1 (activator of basal transcription 1): involved in, IBA

Identifier: GO:0034462
Synonyms: small subunit processome assembly; SSU processome assembly
Parent terms: is a protein-RNA complex assembly; part of cytosolic small ribosomal subunit assembly
